N-terminal protein amino acid acetylation (GO:0006474)
Homo sapiens, miEAA, GO Annotations indirect mature

microRNAs (208):
hsa-miR-3652, hsa-miR-3135b, hsa-miR-215-3p, hsa-miR-103a-3p, hsa-miR-514a-5p, hsa-miR-550a-3p, hsa-miR-4700-3p, hsa-miR-301b-3p, hsa-miR-125a-3p, hsa-miR-4478, hsa-miR-186-5p, hsa-miR-330-3p, hsa-miR-552-5p, hsa-miR-6782-5p, hsa-miR-370-5p, hsa-miR-98-5p, hsa-miR-3064-5p, hsa-miR-6504-5p, hsa-miR-215-5p, hsa-miR-2115-5p, hsa-miR-301a-3p, hsa-miR-197-3p, hsa-miR-6848-3p, hsa-miR-590-3p, hsa-miR-17-5p,
hsa-miR-200c-5p, hsa-miR-3170, hsa-miR-5000-3p, hsa-miR-21-5p, hsa-miR-512-5p, hsa-miR-6769b-3p, hsa-miR-194-3p, hsa-miR-4524b-3p, hsa-miR-616-5p, hsa-miR-6842-3p, hsa-miR-4436a, hsa-miR-764, hsa-miR-4797-3p, hsa-miR-199a-5p, hsa-miR-181a-5p, hsa-miR-6774-5p, hsa-miR-6073, hsa-miR-496, hsa-let-7d-5p, hsa-miR-1324, hsa-miR-4500, hsa-miR-3666, hsa-miR-4795-3p, hsa-miR-513a-5p, hsa-miR-765,
hsa-miR-3183, hsa-miR-3143, hsa-miR-1182, hsa-miR-93-5p, hsa-miR-526b-5p, hsa-miR-18a-3p, hsa-miR-7847-3p, hsa-miR-4651, hsa-miR-4716-5p, hsa-miR-608, hsa-miR-3149, hsa-miR-6776-3p, hsa-miR-26b-5p, hsa-miR-6855-5p, hsa-miR-766-5p, hsa-miR-6501-5p, hsa-let-7a-5p, hsa-miR-516a-3p, hsa-miR-374b-5p, hsa-miR-5693, hsa-miR-126-5p, hsa-miR-342-5p, hsa-miR-3681-3p, hsa-miR-548az-5p, hsa-miR-6724-5p,
hsa-miR-6765-5p, hsa-miR-423-3p, hsa-miR-5587-5p, hsa-let-7f-5p, hsa-let-7i-5p, hsa-miR-1207-5p, hsa-miR-4472, hsa-miR-5787, hsa-miR-4664-5p, hsa-miR-4423-5p, hsa-miR-510-5p, hsa-let-7g-5p, hsa-miR-3934-3p, hsa-miR-6812-5p, hsa-miR-3934-5p, hsa-miR-4668-5p, hsa-miR-3929, hsa-miR-6844, hsa-miR-4264, hsa-miR-504-3p, hsa-miR-548at-5p, hsa-miR-6756-5p, hsa-miR-183-5p, hsa-miR-4723-5p, hsa-miR-181d-5p,
hsa-miR-1304-5p, hsa-miR-1255b-5p, hsa-miR-548c-3p, hsa-miR-940, hsa-miR-664a-5p, hsa-miR-635, hsa-miR-4477a, hsa-miR-4714-5p, hsa-miR-510-3p, hsa-miR-193a-5p, hsa-miR-130a-3p, hsa-miR-5589-5p, hsa-miR-519d-3p, hsa-miR-7162-5p, hsa-miR-130b-3p, hsa-miR-5190, hsa-miR-6819-5p, hsa-miR-6789-5p, hsa-miR-6843-3p, hsa-miR-4477b, hsa-let-7c-5p, hsa-miR-122-5p, hsa-miR-20b-5p, hsa-miR-16-5p, hsa-miR-202-3p,
hsa-miR-1275, hsa-miR-520d-5p, hsa-miR-181b-5p, hsa-miR-6131, hsa-miR-371b-5p, hsa-miR-4278, hsa-miR-7111-3p, hsa-miR-3977, hsa-miR-373-5p, hsa-miR-6870-5p, hsa-miR-6894-5p, hsa-miR-7154-3p, hsa-miR-600, hsa-miR-1825, hsa-miR-92a-2-5p, hsa-miR-3664-5p, hsa-miR-4425, hsa-miR-454-3p, hsa-miR-1255a, hsa-miR-550b-3p, hsa-miR-744-3p, hsa-miR-4505, hsa-miR-181c-5p, hsa-miR-7111-5p, hsa-miR-6747-5p,
hsa-miR-2113, hsa-miR-4794, hsa-miR-4763-3p, hsa-miR-124-3p, hsa-miR-155-5p, hsa-let-7b-5p, hsa-miR-3663-5p, hsa-miR-149-5p, hsa-miR-4665-5p, hsa-miR-543, hsa-miR-27b-3p, hsa-miR-4295, hsa-miR-625-5p, hsa-miR-106b-5p, hsa-miR-6773-3p, hsa-miR-6773-5p, hsa-miR-4430, hsa-miR-1229-3p, hsa-miR-1827, hsa-miR-632, hsa-let-7e-5p, hsa-miR-4276, hsa-miR-199b-5p, hsa-miR-218-5p, hsa-miR-6816-3p,
hsa-miR-371a-5p, hsa-miR-3126-3p, hsa-miR-4525, hsa-miR-6737-5p, hsa-miR-6893-5p, hsa-miR-516b-3p, hsa-miR-548t-5p, hsa-miR-372-5p, hsa-miR-6766-5p, hsa-miR-128-3p, hsa-miR-192-5p, hsa-miR-8080, hsa-miR-3147, hsa-miR-6824-5p, hsa-miR-4447, hsa-miR-101-5p, hsa-miR-216a-3p, hsa-miR-20a-5p, hsa-miR-296-5p, hsa-miR-6825-5p, hsa-miR-5010-5p, hsa-miR-6808-5p, hsa-miR-302c-5p, hsa-miR-4458, hsa-miR-7106-5p,
hsa-miR-6801-5p, hsa-miR-5572, hsa-miR-578, hsa-miR-4723-3p, hsa-miR-524-5p, hsa-miR-6728-3p, hsa-miR-27a-3p, hsa-miR-6851-3p
